# GOBP_MRNA_3_END_PROCESSING

Organism: Homo sapiens
Source: MSigDB 2026.2.Hs, GO biological process

mRNA 3'-end processing

Members (56):
- NUDT21 (nudix hydrolase 21)
- DHX36 (DEAH-box helicase 36)
- NCBP2 (nuclear cap binding protein subunit 2)
- CLP1 (cleavage factor polyribonucleotide kinase subunit 1)
- RPRD1B (regulation of nuclear pre-mRNA domain containing 1B)
- CSTF3 (cleavage stimulation factor subunit 3)
- SSU72L3 (SSU72 like 3)
- MTPAP (mitochondrial poly(A) polymerase)
- WDR33 (WD repeat domain 33)
- RPRD1A (regulation of nuclear pre-mRNA domain containing 1A)
- PAPOLA (poly(A) polymerase alpha)
- BARD1 (BRCA1 associated RING domain 1)
- CSTF2 (cleavage stimulation factor subunit 2)
- ZCCHC8 (zinc finger CCHC-type containing 8)
- CPSF7 (cleavage and polyadenylation specific factor 7)
- CSTF1 (cleavage stimulation factor subunit 1)
- PAPOLG (poly(A) polymerase gamma)
- CDK9 (cyclin dependent kinase 9)
- ANGEL2 (angel homolog 2)
- CPSF4L (cleavage and polyadenylation specific factor 4 like)
- LSM11 (LSM11, U7 small nuclear RNA associated)
- CPEB1 (cytoplasmic polyadenylation element binding protein 1)
- AHCYL1 (adenosylhomocysteinase like 1)
- NCBP1 (nuclear cap binding protein subunit 1)
- PCF11 (PCF11 cleavage and polyadenylation factor subunit)
- ZFP36L1 (ZFP36 like 1 zinc finger CCCH-type)
- CPSF2 (cleavage and polyadenylation specific factor 2)
- CPSF6 (cleavage and polyadenylation specific factor 6)
- SSU72L4 (SSU72 like 4)
- ZNF473 (zinc finger protein 473)
- SSU72L5 (SSU72 like 5)
- PAF1 (PAF1 component of Paf1/RNA polymerase II complex)
- CCNB1 (cyclin B1)
- SLBP (stem-loop histone mRNA binding protein)
- CPSF1 (cleavage and polyadenylation specific factor 1)
- LEO1 (LEO1 component of Paf1/RNA polymerase II complex)
- PAPOLB (poly(A) polymerase beta)
- CPSF3 (cleavage and polyadenylation specific factor 3)
- SYMPK (symplekin scaffold protein)
- FIP1L1 (factor interacting with PAPOLA and CPSF1)
- SSU72L2 (SSU72 like 2)
- TUT1 (terminal uridylyl transferase 1, U6 snRNA-specific)
- MBLAC1 (metallo-beta-lactamase domain containing 1)
- CDC73 (cell division cycle 73)
- TENT4B (terminal nucleotidyltransferase 4B)
- ANGEL1 (angel homolog 1)
- TENT2 (terminal nucleotidyltransferase 2)
- XRN2 (5'-3' exoribonuclease 2)
- CPSF4 (cleavage and polyadenylation specific factor 4)
- RPRD2 (regulation of nuclear pre-mRNA domain containing 2)
- SSU72L6 (SSU72 like 6)
- LSM10 (LSM10, U7 small nuclear RNA associated)
- RBBP6 (RB binding protein 6, ubiquitin ligase)
- CSTF2T (cleavage stimulation factor subunit 2 tau variant)
- SSU72 (SSU72 homolog, RNA polymerase II CTD phosphatase)
- SSU72L1 (SSU72 like 1)

Exact source: GO:0031124
